Disease: hypogonadotropic hypogonadism 5 with or without anosmia
Species: Homo sapiens
Database: GenCC gene-disease validity submissions
Identifier: MONDO:0012880

Genes (1):
- CHD7 (chromodomain helicase DNA binding protein 7): strong (autosomal dominant, Labcorp Genetics (formerly Invitae)) PMID:18834967 PMID:22399515
